GO term: enzyme-substrate adaptor activity
Species: Drosophila melanogaster
Database: Gene Ontology annotations
Description: An adaptor that brings together an enzyme and its substrate. Adaptors recruit the substrate to its enzyme, thus contributing to substrate selection and specificity.
Identifier: GO:0140767
Parent terms: is a protein-macromolecule adaptor activity
Child terms with annotated genes: ubiquitin-like ligase-substrate adaptor activity (45)
Aspect: molecular function
Evidence codes: IBA biological aspect of ancestor; IDA direct assay; IEA electronic annotation

Genes annotated directly (3):
- Skp2 (S-phase kinase-associated protein 2): enables, IEA
- IntS6 (Integrator 6): enables, IDA PMID:37995689
- CG5953 (uncharacterized protein): enables, IDA (has input Ptp61F; has input Stat92E; part of negative regulation of receptor signaling pathway via JAK-STAT; occurs in nucleus) PMID:41038461

Genes annotated directly: enables, IBA (7):
APC7, Cdc16, Cdc23, Cdc27, Cdc50, Rpn13, Rpn13R

Further genes annotated to more specific terms (44):
- CG15412 (uncharacterized protein)
- ohgt (ohgata)
- CG6966 (uncharacterized protein)
- phyl (phyllopod)
- CG17754 (uncharacterized protein)
- CG7148 (uncharacterized protein)
- Vhl (von Hippel-Lindau)
- CG13088 (uncharacterized protein)
- CG7275 (uncharacterized protein)
- KLHL18 (Kelch like family member 18)
- ntc (nutcracker)
- Fbxo42 (F-box protein 42)
- dbo (diablo)
- CG33969 (uncharacterized protein)
- Fsn (F-box synaptic protein)
- CG18745 (uncharacterized protein)
- Pat1 (Protein interacting with APP tail-1)
- Lztr1 (Leucine zipper like transcription regulator 1)
- DCAF12 (DDB1 and CUL4 associated factor 12)
- CG30291 (uncharacterized protein)
- SP555 (SP555)
- mi (minus)
- Keap1 (Keap1)
- Fem-1 (Fem-1)
- klhl10 (kelch like family member 10)
- kel (kelch)
- CG1812 (uncharacterized protein)
- Rab40 (Rab40)
- gus (gustavus)
- Dora (Dorado)
- rdx (roadkill)
- gcl (germ cell-less)
- CG9426 (uncharacterized protein)
- CG15097 (uncharacterized protein)
- slmb (supernumerary limbs)
- CG12084 (uncharacterized protein)
- FBXO11 (F-box protein 11)
- abo (abnormal oocyte)
- fsd (fates-shifted)
- CG14316 (uncharacterized protein)
- CG5961 (uncharacterized protein)
- jet (jetlag)
- m-cup (mann-cup)
- CG10516 (uncharacterized protein)
